TG(18:0/24:1(15Z)/20:4(8Z,11Z,14Z,17Z))
Homo sapiens, Harmonizome dataset HMDB Metabolites of Enzymes

Link: http://www.hmdb.ca/metabolites/HMDB45068
Set type: metabolite
Association: protein-metabolite associations by manual literature curation
Measurement: association by literature curation

Genes (34):
APOA1, APOA4, APOA5, APOB, APOC3, APOE, CD36, CEL, CES1, CETP, CPT1A, CPT1B, CPT2, DGAT1, DGAT2, LIPA, LIPC, LIPE, LIPF, LIPG, LPL, MGLL, MOGAT1, MOGAT2, MOGAT3,
MTTP, P4HB, PLB1, PNLIP, PNLIPRP1, PNLIPRP2, PNPLA3, PNPLA4, SLC27A1
